Organism: Homo sapiens
Source: miEAA, NPInter precursor

microRNAs (9):
- hsa-mir-6838
- hsa-mir-411
- hsa-mir-107
- hsa-mir-320a
- hsa-mir-216b
- hsa-mir-122
- hsa-mir-421
- hsa-mir-196a-2
- hsa-mir-206

microRNA set: TPD52
